Organism: Drosophila melanogaster
Source: Alliance of Genome Resources disease annotations
Evidence codes: IEA electronic annotation

Associated genes (15):
- sand (sandman): implicated, CEA (sand<Δ>) PMID:28328397
- stj (straightjacket): implicated, CEA (M{UAS-stj.ORF.3xHA}unspecified) PMID:31829940
- Nep4 (Neprilysin 4): implicated, CEA (P{UAS-Nep4.A}unspecified) PMID:35906206
- Pect (Phosphoethanolamine cytidylyltransferase): implicated, CEA (P{GD11689}unspecified|P{GD1980}unspecified) PMID:21245170
- KCNQ (KCNQ potassium channel): implicated, CEA (KCNQ<370>) PMID:28542428
- galene (galene): implicated, CEA (P{KK110628}unspecified) PMID:28328397; CEA (Df(3L)BSC431|P{KK110628}unspecified) PMID:28328397
- DAT (Dopamine transporter): implicated via orthology, IEA based on Slc6a2 (Mmu)
- SREBP (Sterol regulatory element binding protein): implicated, CEA (P{UAS-SREBP.Exel}unspecified|P{UAS-SREBP.Cdel}unspecified) PMID:21245170
- pygo (pygopus): implicated, CEA (sei<1>|pygo<unspecified>) PMID:28542428; CEA (pygo<unspecified>) PMID:28542428
- sei (seizure): implicated, CEA (sei<1>|pygo<unspecified>) PMID:28542428; CEA (sei<1>) PMID:28542428; CEA (P{UAS-sei.RNAi.U}unspecified) PMID:28542428; 3 more
- Ork1 (Open rectifier K[+] channel 1): implicated, CEA (PBac{RB}Ork1<e02481>) PMID:16890525; CEA (P{UAS-Ork1.FL}unspecified) PMID:16890525; CEA (P{XP}Ork1<d01340>) PMID:16890525; 1 more
- bbc (bb in a boxcar): implicated, CEA (P{GD11689}unspecified|P{GD1980}unspecified) PMID:21245170
- eas (easily shocked): implicated, CEA (eas<2>) PMID:21245170; CEA (P{SUPor-P}eas<KG01772>|eas<2>) PMID:21245170
- slo (slowpoke): implicated, CEA (slo<4>) PMID:33629867; CEA (slo<4>|Df(3R)BSC397) PMID:33629867; CEA (P{KK108671}unspecified) PMID:33629867; 1 more | implicated via orthology, IEA based on KCNMA1 (Hsa)
- CaMKII (Calcium/calmodulin-dependent protein kinase II): implicated, CEA (CaMKII<M308V>) PMID:32749237

Further genes annotated to more specific terms (82):
SNF4Agamma, qua, Spn28Db, Spn43Aa, Spn31A, CG13748, Pvr, Gpxl, Spn28F, Spn28Da, Ank, Sod3, Spn88Ea, Trpm, Ca-alpha1D, Ih, Cam, bt, Cand1, LamC, CG11241, Calx, CG31928, Spn55B, Lam,
Mlc-c, Ae2, Ance-3, Ance-2, Sc2, robo1, Spn53F, nec, Ca-beta, RyR, Sur, zfh2, CG7497, Nup154, Tak1, tin, Ance, Spn88Eb, Takl1, robo2, Spn38F, Spn27A, Sod1, Ance-4, Sh,
Tl, Tehao, Irk2, Snmp1, Ank2, sli, robo3, Shal, Snmp2, pnr, para, sima, Acer, Gbeta13F, Spn47C, Irk1, HLH54F, Gel, tkv, Spn42Dd, Toll-9, Mhc, tup, Gpdh2, Ance-5,
Gpdh3, CG31661, CG31926, Spn28Dc, Gpdh1, Fkbp12, Spn28B

Disease: heart conduction disease
A cardiovascular system disease that involves the heart's electrical conduction system.
Identifier: DOID:10273
Synonyms: conduction system disorder; heart rhythm disease
Parent terms: is a heart disease
Child terms with annotated genes: Brugada syndrome (8); short QT syndrome (4); atrioventricular block (3); sinoatrial node disease (23); atrial fibrillation (60); catecholaminergic polymorphic ventricular tachycardia (4); progressive familial heart block (1); Wolff-Parkinson-White syndrome (5)
